Organism: Homo sapiens
Source: Harmonizome dataset WikiPathways Pathways 2024
Set type: pathway
Association: protein-pathway associations from curated pathways
Measurement: association by literature curation

Genes (132):
ACHE, ADRA2A, ADRA2B, ADRA2C, ALDH1L1, AP2A1, AP2A2, AQP4, BMP4, BSN, CACNG2, CASK, CD24, CD34, CDH1, CDH2, CHAT, CLDN11, CNP, CSPG4, DCX, DLG1, DLG2, DLG3, DLG4,
DLL1, DPPA2, DPPA3, ERAS, ERC1, ESRRB, EVX1, FABP7, FBXO15, FEV, FGF4, FOXA2, FOXD3, FUT4, GABBR1, GABBR2, GAD1, GAD2, GATA4, GATA6, GFAP, GLRA1, GLRA2, GLRA3, GLRB,
GLS, GLUL, GPHN, GRIN1, GRIN2B, HES1, HES3, HES5, HNF4A, HOMER1, HOMER2, HOMER3, HTR1A, HTR5A, ITGA6, ITGB1, KCNJ6, KLF4, KRT15, LEF1, LHX1, LIN7A, LMX1B, MAP2, MBP,
MIXL1, MOG, MSX1, MSX2, NANOG, NEFL, NEFM, NES, NGFR, NLGN1, NODAL, NOTCH1, NR4A2, OLIG2, PAX3, PAX6, PCLO, PECAM1, POU5F1, PPFIA1, RBFOX3, RIMBP2, RIMS2, ROBO1, S100B,
SHANK1, SHANK3, SLC17A6, SLC17A7, SLC18A3, SLC1A2, SLC1A3, SLC6A1, SLC6A2, SLC6A3, SLC6A4, SLC6A5, SLC6A9, SNAI1, SNAI2, SNAP25, SOX10, SOX17, SOX2, SOX9, SYP, TBR1, TBXT, TH, TNC,
TPH1, TPM1, TUBB3, TWIST1, TWIST2, UNC13A, ZFP42

Gene set: Cell lineage map for neuronal differentiation
Link: https://www.wikipathways.org/pathways/WP5417.html
